Set: PDE1C ACSM3 positive cells in Stomach
Species: Homo sapiens
Database: Enrichr library Descartes Cell Types and Tissue 2021
Set type: marker genes of a cell type
Resource: https://descartes.brotmanbaty.org/bbi/human-gene-expression-during-development/

Genes (37):
ZNF503-AS2, ATP6V0D2, ADCY8, RABGAP1L-IT1, TMEM213, CCDC121, AMACR, STAC2, KCNE4, TRMT2B-AS1, CNBD1, RHOBTB1, RUSC1-AS1, GABRB2, TFCP2L1, ZNF311, PSEN2, CPSF7, PDE1C, LINC00958, ERBB4, Y RNA, NOX4, STUM, FOXI1,
RAB19, ADARB2, ATP6V0A4, INPP5J, ARHGEF35, SHISA2, ACSM3, CLCNKB, WNK3, ATP6V1A, RGS17P1, MFSD6L
